# ESRRB (estrogen related receptor beta)

Organism: Homo sapiens
Source: ChEA3 tissue library, heart
Content: genes co-expressed with the factor in samples of this tissue

Co-expressed genes (300):
JPH2, GOT1, PROB1, EEF1A2, ADPRHL1, AKAP1, CAND2, PDHA1, SDHA, PGM5, C3orf18, NDUFS2, GNG7, SRL, COX10, UQCRC2, DLAT, USP2, GYS1, CS, CLUH, INPP5J, NDUFA10, LRRC20, ALAS1,
SLC25A4, AUH, THRA, BZW2, ASB2, MRPS18B, CPT1B, MTFR1L, SYNDIG1, VWC2, AMIGO1, ACO2, PANK4, RAB6B, FH, LURAP1, RDH13, IDH3A, ACOT2, BCKDHA, ARHGEF10L, NUDT16, PFKM, GOT2, PPIF,
TOMM40L, TTYH2, IDH2, CLYBL, RASSF4, ATP1B1, SGCA, IQSEC1, ECI2, ATPAF1, POPDC3, MDH1, VDAC1, CKMT2, CHKB-CPT1B, OXCT1, RILP, EPM2A, CYC1, FN3K, ACAD8, PPP2R3B, PLPP7, MDH2, FABP3,
MPC1, SEMA6C, SCN5A, TIMM21, ATP5F1A, SYNPO2L, MOAP1, ATP1A3, ADCY5, CFAP77, PPP1R13L, DOK7, BDH1, C6orf136, MYH7B, OGDH, SLC25A11, ATP1A2, DELE1, NIPSNAP2, LDHD, MIGA2, ATP5F1B, PRKACA, DMAC2,
TSPAN9, COQ6, PACSIN3, UNC45B, LRIG1, DLST, CRY2, SMPX, SFXN4, DMPK, SDHB, IVD, SCN2B, RPL3L, MYOZ2, LDB3, MFN2, TNNC1, CRAT, TRIM54, PHYH, HSPB7, ACSS1, PARM1, PPP2R5A,
RILPL1, MTARC2, ATP5PO, SMYD2, RRAGD, LDHB, SGCG, PDZRN3, TRAK1, ANKRD9, CHCHD3, CKM, NDRG4, NCAM1, FITM2, PYGB, SUCLG1, ITGA7, GHITM, ADSS1, SIRT3, NDUFB5, ACSS2, VSNL1, CYP2J2,
MEF2D, DUSP3, PCCB, KLHL30, UQCRFS1, CASQ2, KLHL38, HOOK2, CDK18, MED9, CNNM4, NFS1, GPR157, SYT7, SRPK3, MYZAP, PTGES2, NDUFB9, CES2, GATB, CAV3, CH507-9B2.3, LYNX1, TMOD1, ALDOC,
BCO2, DDO, NDUFAF5, OLFML2A, POPDC2, RSAD1, SLC20A2, PDSS2, DUSP22, DENND4B, MGST3, FBXW4, MYOM1, CIPC, C20orf202, TARS2, PPP1R3F, MACROD1, COQ3, ABR, ACADS, TIMMDC1, ALPK3, ECSIT, NDUFS8,
CASZ1, TMEM201, HAPLN2, SPATA24, NNT, MADD, ASB8, NDUFB10, ARHGAP27, ST3GAL3, PRKAG2, UBE2QL1, HHATL, SLC4A3, ATP5PB, KBTBD12, DLD, MITF, SLC2A4, GALNT17, CMC4, NDUFA9, TYRP1, PDK2, TRIM69,
ADHFE1, TFEB, MYO18A, PPP1R14C, CSRP3, TMEM143, MLIP, COX5A, KRABD3, ACAT1, SLC27A1, GPD1L, ZNF853, MRPL16, HADHB, NDUFAF4, PXMP2, FBXO40, NDUFC1, NDUFA8, RGN, GPT, NMRK2, PIP5K1B, MYBPC3,
SLC25A42, FHL2, KCNH2, RTN4IP1, AS3MT, TMEM120A, FXN, FHIT, MAOB, ATP5MC1, DNAJB5, HADHA, WI2-1896O14.1, NDUFA6, NECAB3, DGLUCY, UQCRH, ASB10, COQ10A, ATP5F1C, BCAT2, DCXR, TNNI3, ITGB1BP2, SLC6A8,
PTP4A3, IL11RA, EPN2, CISD1, MRPL2, KCNQ4, ZNF768, PAQR9, MYL3, PERM1, NDUFV1, VEGFB, LPAR5, TPPP, SCHIP1, ENTPD6, ANAPC16, HSPB3, MAPK4, OBSCN, EIF3K, ETFA, IP6K3, SPEG, SPG7
